small intestine smooth muscle longitudinal layer
Mus musculus, Alliance of Genome Resources curated wild-type expression

Identifier: EMAPA:37563
Parent terms: is a intestine smooth muscle longitudinal layer; part of small intestine smooth muscle
Aspect: anatomical structure

Genes expressed here (1):
- Carmn (cardiac mesoderm enhancer-associated non-coding RNA): (TS28, knock-in reporter) PMID:34694145
